Organism: Homo sapiens
Source: MSigDB 2026.2.Hs, Human Phenotype Ontology

Members (8):
WAS RAG1 ZAP70 ZNFX1 RAG2 C1QB DCLRE1C SCO2

Gene list: HP_PERSISTENT_FEVER
Persistent fever. Fever that persists longer than expected for an acute infectious disease. No precise threshold exists, and the clinical interpretation of fever is context-dependent, but as a rule of thumb, this term refers to fever that persists longer than 2-3 weeks. [PMID:14677667]
Exact source: HP:0033399
